AMP nucleosidase activity
Escherichia coli K-12, Gene Ontology annotations

Catalysis of the reaction: AMP + H2O = D-ribose 5-phosphate + adenine.

Identifier: GO:0008714
Parent terms: is a hydrolase activity, hydrolyzing N-glycosyl compounds
Aspect: molecular function
Evidence codes: IDA direct assay; IEA electronic annotation

Genes annotated directly (2):
- amn (AMP nucleosidase): enables, IDA PMID:7000783; IEA
- ppnN (nucleotide 5'-monophosphate nucleosidase): enables, IDA PMID:27941785; IEA
